chromosome, centromeric core domain
Candida parapsilosis CDC317, Gene Ontology annotations

The innermost portion of the centromeric region of a chromosome, encompassing the core region of a chromosome centromere and the proteins that bind to it.

Identifier: GO:0034506
Synonyms: chromosome, centromeric core region
Parent terms: is a chromosomal region; part of chromosome, centromeric region
Child terms with annotated genes: CENP-A containing chromatin (4)
Aspect: cellular component
Evidence codes: IEA electronic annotation

Genes annotated directly (3):
- SMC2 (condensin subunit): located in, IEA
- BUB1 (protein kinase): located in, IEA
- TOP2 (DNA topoisomerase 2): located in, IEA

Further genes annotated to more specific terms (4):
GLC7, CPAR2_403780, BRN1, CPAR2_600670
